DisGeNET Gene-Disease Associations
Organism: Homo sapiens
Source: Harmonizome
Gene-disease associations sourced from curated repositories, GWAS catalogues, animal models and the scientific literature

NPPB (Right Ventricular Systolic Dysfunction)
ALK (Subclavicular Lymphadenopathy)
EYA1, PCGF2, PDCD10, SIX1 (Abnormality Of The Cerebrum; An abnormality of the telencephalon, which is also known as the cerebrum. (Human Phenotype Ontology, HP_0002060))
SFRP4 (Mucocele)
ESR1, FMR1 (Premature Ovarian Failure, Familial)
GNAS, PTEN (Abnormality Of The Parathyroid Gland; An abnormality of the parathyroid gland. (Human Phenotype Ontology, HP_0000828))
CALR, GATA1 (Overt Primary Myelofibrosis)
DEFA3, ELAVL2, ELAVL4, MUC1, RBM5, RBM6 (Paraneoplastic Encephalomyelitis)
IL13 (Uterine Corpus Dissecting Leiomyoma)
AHR, EPRS1, HSPA4, PARS2 (Enteric Coccidiosis)
NKX2-5 (Scleroderma, Pulmonary)
ATM (Idiopathic Polypoidal Choroidal Vasculopathy)
BAG3, ELP1 (Hypomanic Personality)
CX3CR1, LCN2, MMP9, PLXNA2, TRAF3IP2 (Asymptomatic Carotid Artery Stenosis)
GNE, SLC17A5 (Infantile Sialic Acid Storage Disease)
CCHCR1, CCRL2, EIF2AK1, MAOA (Physical Violence)
ATR, BLM, MEN1, PNKP, TP53, WRN (Chromosome Instability Syndromes)
VDR ([X]Spinal Osteochondrosis, Unspecified)
MTOR, SFTPA1, SFTPA2, SFTPD, TSC1, TSC2 (Multifocal Micronodular Pneumocyte Hyperplasia)
LAMC3, TBR1 (Cortical Malformations, Occipital)
KLK3 (Prostate Nodule)
RPE65 (Biallelic Rpe65 Mutation Associated Retinal Dystrophy)
FMR1 (Neurodevelopmental Anomaly)
PANX1 (Internal Carotid Artery Calcification)
COL11A1 (Small Proximal Tibial Epiphyses; Reduced size of the proximal epiphysis of the tibia. (Human Phenotype Ontology, HP_0012284))
MTOR (Smith-Kingsmore Syndrome)
C5, CFD (Neisseria Infection)
BSG, CDKN1C, DKK1, LAMA1, TP53 (Gestational Choriocarcinoma)
FN1 (Glomerulopathy With Fibronectin Deposits 2 (Disorder))
AGR2, DSG1, EDNRA, EDNRB, SELENOO (Bullous Impetigo)
